protein homotrimerization
Sus scrofa, Gene Ontology annotations

The formation of a protein homotrimer, a macromolecular structure consisting of three noncovalently associated identical subunits.

Identifier: GO:0070207
Synonyms: protein homotrimer assembly; protein homotrimer biosynthesis; protein homotrimer biosynthetic process; protein homotrimer formation
Parent terms: is a protein homooligomerization; is a protein trimerization
Aspect: biological process
Evidence codes: IEA electronic annotation; ISS sequence or structural similarity

Genes annotated directly (1):
- MBL1 (mannose binding lectin 1): involved in, ISS

Genes annotated directly: involved in, IEA (12):
MIF, STEAP4, SIGMAR1, P2RX3, SLC1A5, ALOX5AP, CLYBL, P2RX7, MLKL, PXDN, PNPT1, CDADC1
